# ZNF844 (zinc finger protein 844)

Organism: Homo sapiens
Source: ChEA3 tissue library, ovary
Content: genes co-expressed with the factor in samples of this tissue

Co-expressed genes (300):
ZNF440, ZNF426, ZNF506, RASEF, ADAMTSL3, NOPCHAP1, FRK, RPAP2, SLC35E3, YIPF4, MORC4, TMEM45A, AGO3, WDPCP, FAM241A, TBC1D8B, ATP9B, ZNF791, FSIP2, CCDC125, FAM221A, FAM228B, ZBTB8A, CYSLTR1, HELB,
CDKL5, MIPOL1, CLN5, HLA-DQA1, ZBTB25, BLOC1S6, ZNF445, ZNF490, HNRNPA1P54, C4orf36, ASB3, MPV17L, ZNF26, ASTN2, TRIM72, PEAK1, CTD-2192J16.17, PCDHA4, KIAA1328, ZNF627, TMEM212, ZNF66, SAG, LRRC57, KPNA5,
TOGARAM2, CYP3A5, SFT2D2, ZNF439, SSTR2, HOOK3, PEX26, CCDC122, ZNF101, ZC3H11D, CTD-2192J16.20, SOD2, ZNF124, NEDD4, ZNF564, RILPL2, INTU, GNRHR2, KLRD1, METTL2B, ODF2L, ZNF726, ABCC9, ZNF43, RP11-124L9.2,
ZNF713, ZNF273, ZNF397, ZNF562, ZNF556, ZKSCAN3, RPS6KA5, CACNA1A, HINFP, ZNF8, H2AC6, NEGR1, ZNF587, CYB5R5, TSPAN10, PLEKHA3, ADAM32, KANSL1L, ZNF605, SCAI, TIGD1, NDUFV3, ZNF709, CFLAR, ZNF136,
CFAP69, CFAP54, PGPEP1, ZSCAN30, ZNF100, TRMT9B, BORCS8, STK33, ZNF382, FGF13, ZNF441, GABPB2, ZNF557, OPHN1, FTO, ZNF264, MAB21L3, HLA-V, ZNF561, DPPA4, MDM4, MTRFR, ORAI2, ZNF471, ZNF785,
SSBP2, ZNF736, C12orf76, KCNB1, LRMDA, KLHL24, ZNF154, MYLK3, ZNF266, TMEM192, ZBTB8B, ADAMTS4, L2HGDH, ZNF268, EPB41L4A, SULT1B1, SLC38A6, TCTN1, TCF23, PCDHGA6, POLR1HASP, REXO1L1P, ZNF585B, MED28, IGHVII-30-43,
SCD5, ZNF558, H2BC26, ZNF891, ZNF493, ZNF681, PHC3, TAF8, GTF2IRD2, ACOT11, ZNF829, ORC4, PLCG2, ZNF37BP, PIAS2, CAPS, SEPTIN7P2, ZNF772, NOTCH4, ZNF208, APOL4, ZNF121, ZNF527, NUPR1, USP33,
POU5F2, ATXN3, SLC1A6, SPATA31E2P, ZNF793, ZNF254, ROCK1P1, HEMK1, POU2AF1, SLC27A1, ACTR3BP2, RP11-568K15.1, CA5A, PPP1R26P3, AP4S1, WDR74, ZNF763, PDE12, EPC1, AC144838.2, ZC3H6, ATP10B, MTND5P17, TRIM38, ARMC10,
ZNF708, MTCYBP15, SMAD2, MROH7, TCAF2, TSLIG3C, ALG11, PCSK7, ZNF99, RP11-153M7.3, RP11-286N22.8, TMEM106B, RGS9, TCEANC2, ZBTB37, GK5, NUGGC, PCDHB1, DDHD1, PCNX2, PGBD4, MTND2P22, KIAA1217, NANOG, ZNF788P,
CTD-2557P19.4, OLA1P3, ZNF813, AC073333.1, AOPEP, IRGQ, ZNF546, H4C5, TMEM182, ZNF626, BTBD7P1, GDPGP1, CHST12, CTSF, AC092933.4, RGMA, RP11-814E24.1, AC093826.1, PCDHA10, ABRAXAS1, RP1-76C18.1, ZNF354B, NECTIN4-AS1, ZNF737, ZNF559,
MTND2P20, CCDC90B, ZNF419, KIR3DX1, ZNF670-ZNF695, RP11-1E11.2, ZPR1, RP11-59E19.3, CACNA1D, RIMBP3, TMEM266, PLA2G4C, MYORG, LYRM7, LCLAT1, TRAPPC2, NRSN1, ZC3H8, RP11-536C10.3, AC009060.1, RP11-44M6.3, EIF4A2, MTCO1P49, SPINK9, ZNF250,
TRIM69, N4BP2L2, PARP15, KCNK6, AP1M1, LDHAL6CP, CTA-369K23.1, MPTX1, MPLKIP, SLC28A2, RNF125, PLXNB1, SLC24A4, STAT2, ARHGEF3, SLC4A1APP2, CASP10, MTND1P24, AL691477.1, IGHVIII-13-1, YPEL1, C17orf75, AL353898.1, RP11-1217F2.18, ZNF483
